Organism: Schizosaccharomyces pombe
Source: Gene Ontology annotations
Aspect: molecular function
Evidence codes: IBA biological aspect of ancestor; IEA electronic annotation; IMP mutant phenotype

Genes annotated directly (1):
- fyu1: enables, IMP PMID:21862693; IEA; IBA

Shown not to apply (1):
- ugp1: enables, IMP PMID:21862693

GO term: UTP:glucose-1-phosphate uridylyltransferase activity
Catalysis of the reaction: alpha-D-glucose 1-phosphate + UTP = diphosphate + UDP-D-glucose.
Identifier: GO:0003983
Parent terms: is a UTP-monosaccharide-1-phosphate uridylyltransferase activity
